# Reduced left ventricular endsystolic diameter

Organism: Homo sapiens
Source: Human Phenotype Ontology gene annotations

A lower than normal left ventricular endsystolic diameter.

Genes with this phenotype in their diseases (2):
- KLHL24 (kelch like family member 24): cardiomyopathy, familial hypertrophic, 29, with polyglucosan bodies (OMIM:620236, 5/7)
- CSRP3 (cysteine and glycine rich protein 3): hypertrophic cardiomyopathy 12 (OMIM:612124, 5/8)

Identifier: HP:0034386
Parent terms: is a Abnormal left ventricular endsystolic diameter
